tertiary granule lumen
Homo sapiens, miEAA, miRPathDB GO Cellular component mature

microRNAs (1):
hsa-miR-6850-3p
